Gene set: Visual phototransduction
Species: Homo sapiens
Database: Harmonizome dataset Reactome Pathways 2024
Link: https://reactome.org/PathwayBrowser/#/R-HSA-2187338
Set type: pathway
Association: protein-pathway associations from curated pathways
Measurement: association by literature curation

Genes (99):
LDLR, GRK1, RGS9BP, RDH16, GUCA1A, RETSAT, METAP1, LRP2, RDH5, RDH8, APOA1, GNAT1, CNGB1, MYO7A, RPE65, GUCA1B, GUCA1C, GPC4, SDR9C7, SLC24A1, OPN1SW, AGRN, GPC6, GPC5, PPEF1,
OPN1MW, AKR1C1, CYP4V2, RHO, NMT2, GNB5, PDE6A, SDC2, SDC3, AKR1C4, NMT1, LRP12, RDH11, GPC3, FNTB, LRAT, GPC1, GRK7, CNGA1, PDE6G, GNGT1, RBP2, SDC4, LRP10, PDE6B,
RCVRN, SDC1, HSD17B6, APOM, LRP1, OPN1LW, APOA2, PRKCA, GPIHBP1, CLPS, METAP2, AKR1C3, GUCY2D, DHRS9, GUCY2F, APOA4, AKR1B10, CAMKMT, PNLIP, HSD17B1, LPL, GRK4, APOB, BCO1, GNB1,
RGS9, PLB1, RBP1, STRA6, BCO2, AWAT2, APOC3, APOC2, DHRS3, CALM1, HSPG2, TTR, LRP8, GPC2, FNTA, RBP4, PRKCQ, APOE, RDH10, RDH12, RLBP1, SAG, RBP3, ABCA4
